Gene list: WB 4101
Species: Homo sapiens
Database: Harmonizome dataset DGIdb Drug Targets 2026
Link: https://dgidb.org/results?searchType=drug&searchTerms=WB 4101
Set type: drug
Association: protein-drug associations by data aggregation and curation
Measurement: association by data aggregation

Genes (7):
- ADRA2B (adrenoceptor alpha 2B)
- ADRA1B (adrenoceptor alpha 1B)
- ADRA1D (adrenoceptor alpha 1D)
- ADRA2A (adrenoceptor alpha 2A)
- ADRA2C (adrenoceptor alpha 2C)
- ADRA1A (adrenoceptor alpha 1A)
- DRD1 (dopamine receptor D1)
